positive regulation of mesenchymal stem cell migration
Canis lupus familiaris, Gene Ontology annotations

Any process that activates or increases the frequency, rate or extent of mesenchymal stem cell migration.

Identifier: GO:1905322
Synonyms: up regulation of mesenchymal stem cell migration; up-regulation of mesenchymal stem cell migration; upregulation of mesenchymal stem cell migration
Parent terms: is a positive regulation of cell migration; is a regulation of mesenchymal stem cell migration
Regulates: positively regulates mesenchymal stem cell migration
Aspect: biological process
Evidence codes: IEA electronic annotation

Genes annotated directly (1):
- FBXO5 (F-box protein 5): involved in, IEA
